# Thrombosis

Organism: Homo sapiens
Source: Harmonizome dataset DisGeNET Gene-Phenotype Associations
Set type: phenotype
Association: gene-phenotype associations curated from genetic association studies
Measurement: genetic association by data aggregation from genome-wide association and other genetic association studies

formation within a tissue or the vascular lumen of a thrombus, an aggregation of coagulated blood containing platelets, fibrin, and entrapped cellular elements (Mammalian Phenotype Ontology, MP_0005048)

Genes (97):
MERTK, P2RX1, BDKRB2, CD55, GAS6, TBXA2R, MAS1, HGF, SCUBE2, ITGA2, LEPR, SIRT1, PODXL, ADAMTS13, SERPINE1, ANXA5, MTHFR, FGA, F8, PLA2G6, ITGB3, SERPINC1, IL6, P2RY12, FUT4,
F13A1, NOS3, IRAG1, PTGS1, TNF, F11, MPL, VWF, C5AR1, P2RY1, PLAT, SELP, CANT1, VASP, FCGR2A, CRP, TFPI, FLT3, FGB, GP1BA, F5, KLKB1, EGR1, CYP2C19, C4B,
CD2, HMOX1, F10, ENG, VHL, KLF2, EPO, JAK2, GP6, TYRO3, TNFSF14, PDE3A, TUBB1, CYP3A5, LPA, VKORC1, DCN, AGT, KLF4, F2, PECAM1, LEP, PLAU, F3, GUCY1A1,
FGG, PIK3CB, THBD, PROCR, C1QBP, PTGS2, PROS1, IL1B, PF4, SCUBE1, TBXAS1, CD177, F9, ITGA2B, PTGER3, APOH, PROC, ICAM4, CPB2, SLC19A1, CD40LG, ACE2

Link: https://www.disgenet.org/browser/0/1/0/C0549289
